GOBP_MESENCHYMAL_CELL_DIFFERENTIATION_INVOLVED_IN_KIDNEY_DEVELOPMENT
Homo sapiens, MSigDB 2026.2.Hs, GO biological process

mesenchymal cell differentiation involved in kidney development

Exact source: GO:0072161

Members (6):
OSR1, PAX2, SIX2, STAT1, TCF21, WNT4
